Transcription factor: FOSL1 (FOS like 1, AP-1 transcription factor subunit)
Organism: Homo sapiens
Source: ChEA3, ReMap ChIP-seq library
Content: genes near the strongest ChIP-seq peaks of the factor, merged over experiments

Putative targets (1453):
MALAT1, MIR5188, UBC, RNU6-927P, CAPN2, KLF6, MIDN, NEAT1, BHLHE40-AS1, CIRBP, SCYL1, BHLHE40, ANXA2, MIR6835, HMGA1, DDIT4-AS1, DDIT4, ATP5F1D, SMG9, MIR21, LAMB3, ERRFI1, RTN4, DLGAP1-AS2, RNU6-1248P,
RN7SL329P, KCNN4, DUSP1, TRIB1, DDX60L, CIRBP-AS1, SMIM29, CBARP, EPHA2, RNU6-450P, MIR612, SMAD3, IRF2BP2, NANOS3, GADD45A, PLD1, ANXA1, FOSL1, AHNAK, C11orf68, DRAP1, RN7SKP241, DLGAP1-AS1, AMN1, IL1R1,
FAM174C, LINC00963, PLAU, SCARB1, AMPD3, ENO1, ENO1-AS1, ITGB1-DT, RNU6-304P, LINC00184, CLDN6, GPRC5A, PPP1R3C, THOC6, S100A10, MIR4492, PTP4A2, HCFC1R1, MIR23A, ADM, SNORA73B, MIR27A, TNFRSF12A, BBC3, MIR24-2,
LINC00656, AFF1, LIPH, CLCN6, CSRNP1, SNORA73A, TMEM245, SERPINE1, NQO2, LINC01011, TNFAIP3, MTHFR, MIR3190, LINC01714, MANCR, LTBP2, SNHG3, RCC1, LINC01094, LINC01303, CDCP1, TXNDC2, UPK2, BCL9L, RNU1-7P,
ID1, MIR100, CLDN9, RN7SL862P, ETS2, SLC20A1, PPP1R15A, RNU6-384P, MIR3193, BCL10, IER2, STX10, CCDC85B, LINC01132, MIR29B1, MAFK, ANO6, AP1S1, NOXA1, EXD3, ADAMTS14, RNU5F-1, S100A2, MIR6747, ZMYND8,
MIR29A, ITGB1, SLC2A1-DT, SLC2A1, MIR181C, MIR4653, G0S2, MIR181D, RN7SKP249, ZFP36, MIR6124, MAP3K14, RNA5SP478, SNX27, EHF, HM13-AS1, MCL1, B4GALT5, FIBP, MIRLET7A2, MIR4530, MYEOV, PLEKHA4, RN7SL734P, LINC00173,
LEPR, LEPROT, SH3RF2, PARD6B, PIM1, MIR6728, VGF, BTBD19, RN7SL688P, DYNLT4, SEMA4A, BACH2, ACTN4, CCDC9, RALB, CTSB, MIR4259, CFAP45, RNU2-15P, MRPS10, RNA5SP443, PLEKHG2, LINC02038, ARID3A, SBF2,
ARHGAP12, LINC02457, SLC38A2, MIR6088, TMEM14EP, DNMBP, SACK1C, SIAH2-AS1, MIR4470, ASPH, CLCF1, VAPA, TRIB3, PLEKHG6, LINC01910, TMEM244, SIAH2, AREG, ADAMTSL4-AS1, LINC00880, LINC00886, S100A4, MIR661, ZNF683, RN7SKP119,
EFNA2, S100A3, LINC01730, BAG3, MIR4692, BICDL2, C10orf55, RNA5SP449, RNU6-560P, ARHGEF19-AS1, RNU5D-1, RN7SL392P, MIR222HG, MIR6076, PLK3, KISS1R, MIR1208, ACTB, SERPINB6, LINC00973, PHLDA2, EGLN3-AS1, RNU7-11P, PRTFDC1, KRT19,
PSAP, DHRS3, ABCC2, BCL3, AP5S1, S100A5, EPCAM, TMSB4X, PHLDA1, PLAT, RN7SL190P, LEKR1, ATXN1, TGFBR2, CNN1, BFSP1, R3HDM4, METTL27, RN7SKP239, CXCL8, KIF13A, LINC02901, LINC02265, CLIP1, LINC01914,
MIR6822, ITPRIPL2, CD109, DSTN, LUCAT1, PLEKHA2, CLU, ANTXR2, MIR1207, S100A6, CMBL, CAMK2G, SH2B3, MAP1LC3B2, LINC02900, HBP1, KRT15, RN7SL600P, RNU6-993P, POLD4, RNU7-124P, PALLD, PFN1, MIR6730, MIR3150BHG,
TXNIP, MIR3150B, WDR86-AS1, MIR4260, WDR86, TSPAN5, FOXO3, LAMA5, ENO3, F2RL1, LINC01960, NDST1-AS1, NDST1, TRBV30, STK40, UBE2H, PHC2, RNU5E-6P, FIBCD1, SH3BGRL3, RNU7-107P, SPAG7, ENTPD8, TENT5B, CLIP1-AS1,
MICAL2, KLF9, MIR1288, LINC02015, CYB561, RN7SL473P, FHOD1, EEF1E1-BLOC1S5, EEF1E1, KIAA0513, EEF1G, LINC00705, FTH1, SLC2A12, MIR181B2, RPS6KA4, TANK, MIR7155, LINC01768, ESYT2, SLC67A1-AS, FAM184A, VCL, NRSN2-AS1, FOSB,
ATP8B1, ACSL3, ANXA5, TSPAN15, ARHGAP18, RN7SL197P, CCDC88B, SNORD114-27, SNORD114-26, NRSN2, SNORD114-28, ECSIT, STON2, MIR1293, SNORD114-25, ADORA2B, HS1BP3-IT1, SNORD114-29, KCTD20, CXorf58, PXT1, MIR6864, CORO1C, RN7SL466P, SNORA60,
APOO, LINC00870, SNORD114-24, CDC42BPG, RN7SL706P, RNU6-626P, ARHGEF12, UQCRHL, MIR4284, MIR181A2, SNORD114-23, MIR3188, MIR6843, JUND, SNORD114-22, MIR6865, RNU6-157P, HMG20B, ZFP36L2, HM13, MED29, GLRX5, CLIC1, PADI3, TSC22D2,
MSH5, SCARNA13, MSH5-SAPCD1, VPS37B, PAF1, SNORA71E, DST, LINC00189, SOCS3, FBXL18, BACH1, ZNF217, ZNF474, ZBTB7B, SNORD114-30, MYOF, SNORD114-21, BEND6, SPMIP3, BCYRN1, RNU1-108P, ODAD1, ARAP1, RNA5SP44, AKIRIN2,
HSP90AB1, DVL2, SP6, AKR1B1, FBXO32, SNORA59A, SLC67A1, HINT3, PTK2, RANGAP1, SNHG10, CTRC, LINC01126, SNORD114-31, SNHG11, C1orf116, SNORD114-20, ARF6, EMP3, STARD10, CASC19, PHF23, SULT2B1, CYTH4, STX1A,
CDKN1A, MIR6510, HAPSTR1, MIR4505, MFSD12, GABARAP, RNU6ATAC18P, PLEKHG4, ELF4, RNU6-189P, LETM2, AXL, PANDAR, LUADT1, ATG7, LITAF, ID3, PITPNM2-AS1, MIR8085, SAT1, RNU6-564P, LIMK1, NEBL, PFKFB2, STAM,
VSIG8, LINC02577, NEBL-AS1, ASXL1, RNF215, MIR1260B, MIR3128, NFIL3, TNFRSF1A, TM4SF1, STAM-DT, RNU4-90P, TM4SF1-AS1, DDAH2, RNU6-15P, CARINH, TULP2, LENEP, RNA5SP75, GMPR, DNAJB2, RN7SL66P, AKR1E2, GUCA1B, NAIF1,
SLC25A25, RN7SL391P, ATP1A1, MIR3137, SMIM3, INSIG1, VIM, TUBA4A, PDLIM1, ARID3B, SRSF2, SACK1C-AS1, C6orf132, MIR636, RNU6-850P, C1orf52, DUSP12, TMEM212, EFHD2, MFSD11, PLEKHF1, NKG7, CSNK1D, TFPI, TMEM185B,
RN7SL636P, TRAF3IP2, RN7SKP227, VIM-AS1, ATG14, MIR3194, MIR142, INAFM1, LIVAR, LDLR, MIR619, BEST4, CD55, RN7SL174P, RN7SKP155, AHNAK2, EIF6, LINC01354, MIR614, ARRDC5, ANXA3, LINC01843, UPP1, UHRF1, ELOF1,
IQCN, ZNF627, CLBA1, RNA5SP450, METTL23, JMJD6, MBNL1-AS1, TRNP1, ACOT9, LAMC1, SMAD7, DDR1, GP1BB, CXCR5, TSPOAP1, CLDND2, MTHFD2L, MIR3138, RNU4-18P, DDR1-DT, LRP11, SLC25A37, MAML2, ZC3H12A, LITATS1,
NUCB1, MIR4645, PLIN3, RN7SL237P, NFATC2, JUN, IER5, MIR4464, MIR548H3, SAPCD1, TNS4, ZC3H7B, MACC1, RN7SL30P, JUP, MIR324, MIR3922, H2AC8, KIF2C, H2BC8, IL6R-AS1, LINC01970, ERI1, F11R, CATSPER1,
TGFBI, KCNE4, FURIN, FPR3, LINC01816, MTFP1, SNORD114-19, ADGRF3, MYPN, CLCN3, NEK1, RAP2B, RN7SL151P, RN7SKP69, MIR4736, JUN-DT, SAPCD1-AS1, CST6, TCEANC, TECR, MIR1237, MT2A, ETFB, PKM, RNU7-186P,
LIM2, MIR557, RN7SL418P, SERPINB1, TMEM270, GDF15, GSR, MRPL48, TBPL2, CHST11, LINC02525, ADARB1, RARA, SDC4, SMIM14, SNORD114-18, TMEM51-AS2, SEPTIN1, C8orf74, RNU5B-3P, ARHGEF19, HJV, CTSW, MIR6886, CTNNAL1,
LSM10, RFFL, HKDC1, LINC02205, PHF19, ALKBH8, RNU6-176P, ELP5, PORCN, TAGLN2, RNU7-38P, PTPRH, IGF2R, YWHAQ, PRELID2, DLG4, EXTL3, EDN2, PDP1, RNA5SP429, RHOD, NUP153, LINC01778, RHOF, IL6R,
IQGAP1, C19orf84, MIR6855, SERTAD1, KCTD14, MIR6732, VXN, ABLIM1, H3C2, TRBC2, LSMEM1, RNU6-230P, CREB3L2, CTDNEP1, H2AC4, RNA5SP236, HSD11B1, LAMA5-AS1, FAM20B, FHAD1, NOS3, ANKRD33B, FRMD8, RNU6-968P, HES1,
MIR639, SHISA4, LINC01909, ZNF385A, TMEM184A, AKR1D1, SNORD114-17, CAV1, DNAJB1, TSPOAP1-AS1, MAP3K2, H3C6, SLC9A5, NABP1, RN7SL541P, RNA5SP252, LINC01089, RNU6-1093P, KDM6B, ABHD2, ACTR3, NSD3, QTMAN, GTPBP1, BEST1,
MIR5093, MIR4647, PTPN4, ELK3, NAB2, SMURF2, PXN, ITGA5, LINC01629, H4C2, ZBTB38, AP3D1, DOT1L, SETD1B, CDC37, RNA5SP155, CRYBG2, LINC00974, SLC29A1, SLC25A11, PDE4A, MMP25, MIR4640, RN7SL341P, RAB31,
TMEM44-AS1, RNU6-1324P, ATF3, TMIGD3, SLC43A3, PHACTR4, ARMH1, SLC6A6, NPB, MIR3189, DEDD2, MPG, RNF167, TMEM53, TLCD5, CXCL2, SNHG28, NEMP1, JOSD1, RNU6-456P, ZNF526, RNA5SP444, LINC01827, LRRN2, P3H4,
MIR222, FCRLB, FKBP10, RHBDF1, DHRS9, PMAIP1, RN7SL36P, ATF7IP2, ANP32B, ZFP36L1, LAPTM5, SNORD114-16, FGF9, SNORA108, MIR583, CAP1, PCYT2, MAP7D1, PPP1R15B, RN7SKP198, LGALS3, RNU1-96P, PCBP1-AS1, BCL2L10, MIR221,
LINC01825, YWHAG, ENKUR, RNU6-148P, SBK3, TRAPPC3, RNU7-181P, SLC39A10, WDR1, SELPLG, LIFR, LINC01348, ENSA, SEPTIN9, SNORD38A, MIR7114, RNU6-919P, ERCC1, XXYLT1-AS2, MXRA7, RNU1-52P, GPR84, FAM167B, RNU6-194P, FPR1,
MIR4648, H2BC3, SHB, PTK2B, C14orf119, NT5DC3, DDX47, GPR15, GCHFR, EBI3, SEPTIN5, MIR4257, PHLDA3, NAT16, U2SURP, TMC1, CDH1, TRIM35, USP3, ACADVL, PAQR9, CDK5RAP3, H3C3, KCNH2, ACIN1,
TRAK1, ZNF48, RN7SL619P, MYMX, H4C5, HMGN4, SCARA3, SNORD114-15, RNU6-543P, FLAD1, SACK1A, PAQR9-AS1, RN7SL502P, SLC60A2, MIR4286, RN7SL215P, TPCN1, PPP1R9B, DUSP14, DRC10, SNORD46, C15orf62, CCDC80, SLC35B2, ZDHHC7,
RNF19B, ADGRE5, JADE2, H4C8, DLG5-AS1, NHSL3, LINC01204, VTRNA2-2P, MNT, PLA2G2C, RN7SL635P, MFSD1, MPL, EPAS1, MIR4269, DENND4A, RNU4-27P, LY6G6C, COL1A1, ZNF771, SNORD55, UBXN10, CLIP2, RNU7-45P, SNORD114-14,
LTBP3, KRT7, ATG9B, UTS2B, TILAM, SNORD83B, OLMALINC, DLG5, CHRNA9, TBC1D17, RNU6-1218P, NIBAN2, LIF-AS1, MIR589, SUB1, RARRES1, MIR5194, ATF6, RNA5SP124, ORAI2, NTSR1, GPR183, MIR5684, SFR1, CGN,
USP12-AS2, RNVU1-34, FLNC, JUNB, MIR153-1, PNKP, AKT1S1, RPS8, VWA7, ST14, SCRN2, USP12, SPSB1, CLDN4, LINC01154, HCG20, SSBP2, LINC01215, TRBJ2-7, PLP2, CAPN8, RNU7-55P, SNHG17, COL16A1, RN7SL363P,
SUPT4H1, MIR7846, TNFRSF1B, ENPP3, DHRS13, ISG20, MARK3, ACSL5, GPX4, SNORD83A, CCDC26, LRRC8B, TRBJ2-6, GNPDA1, LINC01819, MED23, RICTOR, ADAMTSL4, ALYREF, H4C1, LINC02489, LCK, TRBJ2-5, PRNP, AP2A2,
SSUH2, LINC01010, FAM174B, PRX, HEXB, COMETT, TRBJ2-4, SLCO2B1, PIEZO1, EFHC1, DBN1, LIMD1, LINC01762, C5AR1, LINC00222, PDLIM5, UBXN8, LRRC25, CCDC50, EBP, ENC1, TRBJ2-3, MAZ, RHOBTB3, ITGB3,
KRT7-AS, SACK1F, PITHD1, C12orf57, BBOX1-AS1, AVL9, ELOA-AS1, MIR3972, ANAPC11, TRBJ2-2P, QTGAL, RPS21, RNU7-1, LINC02547, LSM5, MIR620, LINC02252, FES, SMOX, RMDN3, TCF12, SMS, NACC1, TEKTIP1, H3C1,
TRBJ2-2, H2BC7, RNF43, H2BC15, MLPH, DCP2, MIR3175, PRR15L, H2AC7, ABCB8, RNU6-83P, CDKN1C, MPDU1, H1-2, TMEM87B, RNU6-251P, MIR4420, TRBJ2-1, TRMT1, MPIG6B, RNA5SP184, SH2D1B, SIRT7, RNU6-1261P, MIR6504,
SMIM19, CD68, H2AC15, PROC, RNU6-97P, SLC20A2, AP2S1, MAGIX, MRTFA, SLC25A45, CREB3L1, SNORA71D, RNA5SP204, RPN2, LINC02354, GADD45B, MROH8, MIR6727, TPT1-AS1, MIR559, TPT1, EHD1, RNU4-7P, MAD2L1BP, RNU6-131P,
MYL11, SSH1, PRRT2, VTRNA1-2, BMP2K, SNORA31, H4C12, SGCA, H2AC11, MVP, H2BC11, GTPBP2, RNA5SP448, RNU6-710P, TKT, ACAP3, RNU6-9, GUCA1A, PUSL1, RN7SL265P, LAMA3, PIP4K2A, ZBTB12, TBC1D10B, KRT13,
MIR29B2, RNU6ATAC15P, LMO2, SNORD114-13, S100A11, LYPLA2, H3C4, KRT18, WBP2, MED16, TMEM234, RN7SKP186, TTLL12, CHD2, PAGR1, ARID5A, AGPAT4, MIR29C, KRT86, RNU6-1281P, LINC00702, CEBPE, MIR554, IGF2BP2, ITGA3,
NTRAS, PAQR8, CPA5, LINC00895, ZMIZ1, RNU1-133P, KRT8, EIF3I, PCOLCE2, SLC39A13, CXXC5-AS1, CASS4, ELL2, RITA1, DDX54, ZBTB47, LINC00592, HDAC5, SPAG9, ECE1, TMEM100, LINC02874, TRIM25, ITPRIP, PADI1,
OSBPL9, RN7SL833P, RAB9A, MIR5702, SNORA67, CYRIB, CARD10, LINC02912, MYH9, H1-1, LINC02026, KSR1, HSD3B7, LPIN2, H4C9, METRNL, ZSWIM3, SNORD43, ACOT8, ZMIZ1-AS1, MIR4750, WHRN, TUBB2A, CITED2, ANGPT2,
FHL2, HBS1L, SERPIND1, RNU6-732P, YJU2, H1-3, TUFT1, LINC01554, RN7SL811P, LINC01585, FER1L6-AS2, GBE1, ABLIM3, PRDX5, TRMT112, LINC01460, LINC02288, PTPN6, RN7SKP193, INTS1, MIR4472-2, CAVIN1, PIP5KL1, SNORD114-12, HPCAL1,
MIR5191, MIR1205, ARHGEF37, CARD19, RNA5SP241, DAO, DCUN1D3, ERI2, RNU6-758P, POU2F2, RN7SL223P, HEMGN, RNU6-403P, SCN9A, MDS2, LYRM1, LY6G6D, DDC-AS1, ATN1, CDC42EP1, TEX48, RN7SL499P, SEC14L5, SBK2, S1PR4,
BCAR1, MYB, RNU7-169P, RNU6-299P, TLCD1, LRRC8E, CSNK1A1, LINC01655, B4GALT1-AS1, RN7SL284P, MIR4280, MIR4487, PRKAR2B, RNU6-158P, AFDN, LINC01298, MED18, SNORD3J, KIF3C, EZR, GNA15, HDAC7, CAV3, RN7SL353P, MIR4657,
PTTG1IP, INTS11, SLC30A1, CPTP, SP7, AFDN-DT, SNORD10, E2F2, MIR4258, RNA5SP463, TTLL4, PIGC, PDLIM7, LINC01973, LINC01108, RN7SL208P, BICDL3P, GASAL1, B4GALT1, ACTG1, RNA5SP327, TNFRSF8, NUBP1, NEK8, CDH24,
H2BC12, ASCC2, SCG3, CHID1, GLRX2, DCTN4, H2AC12, JRK, BLID, SEC14L2, MIR3143, MIR584, CSF2, TTC9B, RPL3, MIR31, CDH17, UPB1, FLOT2, MIR5010, VTRNA1-1, RN7SL356P, CDYL, LY6G6E, PRDX2,
MYO18B, GPRC5C, POLR2E, VTRNA1-3, GIPC3, C8orf58, MIR192, DPYD, NT5C2, CKS1B, SNORD114-11, SNORD4B, MAFG, VPS11, MIR4660, RN7SKP232, SNORD42A, ADAM9, LINC01151, MILIP, KCNG1, SHC1, RN7SL236P, ALDH1A2, TM2D2,
LINC00431, SH3TC2, MIR194-2, CLDND1, RPEL1, HROB, EREG, RNU6-1138P, TRIM55, SOX12, SNORD4A, NSMCE1, SH3TC2-DT, STK17A, EZR-AS1, TNFRSF18, C2-AS1, STRA6, RNU6-1238P, LINC00887, LINC00243, EIF1AD, RAB11FIP1, CDC42EP4, CXXC5,
STRN3, PTOV1-AS2, HCG9, P2RX7, BANF1, DPM2, CCDC33, SOX15, CCN5, ITGB6, RNY4P36, RNPEPL1, LYL1, LIPC-AS1, GSN-AS1, RNU5E-4P, SP1, SNORD42B, PEAR1, RN7SL649P, KLHDC9, GSE1, MTUS1, MIR378D2, MAVS,
ADORA2A-AS1, PLSCR2, UTRN, RDH10-AS1, RNU5E-1, FSCN1, ST6GALNAC4, MYL12B, TUBB3, RPL23A, MGAT4B, FASLG, NKIRAS1, HNRNPF, CARD8, CARD8-AS1, RNU6-1133P, RNU6-920P, MYB-AS1, TNFRSF4, LINC01845, RNA5SP151, RBCK1, KPNA6, NEURL1,
LINC02570, CCN1, RNU6-742P, FBLN2, RNU6ATAC27P, NAA25, RNA5SP22, HSPG2, TOR4A, LINC01358, RANBP9, ISG15, MIR145, SACK1G, MGAT5B, SLC22A4, P4HA2, LINC01740, RDH5, SQSTM1, RARA-AS1, WFIKKN1, CLDN7, CCAR2, PNPO,
RN7SL395P, SHC4, C2, SP2-AS1, FOXS1, GSTP1, PPP1R13L, LRP1, DNAJC30, TGM2, EHMT2, TRAF4, IL15RA, RAB34, RNU6-608P, HCG11, LINC00578, PURB, TAB2-AS1, AP4S1, HOMER3, SNORD114-10, UBALD1, LINC01271, TRIM47,
HOMER3-AS1, SEMA3C, SNORA48, POLR1G, DNAJC6, SMCO4, ORAI1, HES4, TRIM2, ARHGAP10, LINC01883, CALHM3, TLR1, TLR6, LY6K, TBPL1, PDGFC, NECTIN4, RNU7-195P, RNU7-85P, NR1D2, MIR4749, ACTBL2, RNU6-796P, RNU6-339P,
CAMTA1-DT, UNC13D, ADGRG1
